# induction of positive chemotaxis

Organism: Homo sapiens
Source: Harmonizome dataset GO Biological Process Annotations
Set type: biological process
Association: gene-biological process associations from curated gene annotations
Measurement: association by literature curation

Any process that initiates the directed movement of a motile cell or organism towards a higher concentration in a concentration gradient of a specific chemical. (Gene Ontology, GO_0050930)

Genes (13):
CXCL12 PRKCA VEGFA ARTN CXCL8 VEGFD SCG2 AZU1 VEGFC NTF3 IL16 FGF10 AGER

Link: http://amigo.geneontology.org/amigo/term/GO:0050930
